Organism: Homo sapiens
Source: ChEA3 tissue library, other lower GI
Content: genes co-expressed with the factor in samples of this tissue

Co-expressed genes (300):
ZNF688, LRRC36, TMEM134, NDUFV3, DDX27, SYF2, ATP5F1D, TMEM210, E4F1, EIF4E2, CCDC174, PMS2P1, SURF6, KNOP1, CABP4, MRPL41, PIDD1, DENND6B, GPR157, NDUFA3, ENDOV, GPS2, MRPS15, MIF, PI4KB,
C1orf35, MTCO2P12, LRTOMT, MOK, ASPSCR1, HSF1, EIF3CL, FKBP2, EMX2, TMA7, POLR2I, SYAP1, PPP1R13L, ZDHHC24, PHKG1, NRDE2, RHBDD3, POLR1C, PSENEN, NKAP, RAD9A, UQCRQ, ABCF1, MRPL52, COX5B,
RIPPLY3, GATD1, TRAPPC5, SDF2L1, ATP5ME, COQ4, TMEM258, YJU2B, CDK11B, NDUFA2, OTUB1, NMRAL1, UQCR10, CACNA1A, CIAO3, TMEM138, UBXN11, TBCA, TRIM72, POLR2J3, AHI1, EIF2S2, LARP1B, MED19, IFT22,
CETN2, FRG1HP, CA5A, MRPS5, MRPL55, FAAP20, DRG2, TMEM192, PET100, CEBPZ, PA2G4, OST4, RP11-449H3.3, TCF25, BLOC1S1, HNRNPM, GADD45GIP1, COPE, MTFP1, RPP38, SNX22, MESD, MAPK9, COX7A2, FCRL2,
EDF1, ERICH1, GCNA, ATP5IF1, STUB1, ATAD3A, TMEM219, SNRNP35, CDK2AP2, XAB2, CMTM7, UBL5, MICOS13, COX7C, VPS28, INO80B, KRTCAP2, TPPP3, COX6B1, MIEN1, COX4I1, NMT1, SPATA33, SSR4, SMG9,
RPS15, CIAO2B, RPF1, ZRSR2, PHPT1, CMB9-22P13.1, NDUFS8, ZNHIT1, ATP5MF, BRD3, NDUFV2, NEK8, FAU, CFDP1, CHST12, ZNF747, CLPTM1L, AIRIM, NELFE, MTCO2P22, ROMO1, SNF8, STPG1, NDUFC1, HSPBP1,
ELOB, RPS28, EFNA4, UQCR11, CWC15, H2AJ, IFT27, NUDC, IL18BP, CBY1, PFDN1, RPL36, ALG3, RP11-331G2.6, APBA3, EIF5B, FAM133B, MPHOSPH8, NDUFA7, PDAP1, TMEM266, SLC19A4P, CFAP299, CIMIP2C, ORC6,
RP11-566K19.12, H4C3, ID3, NUDT14, CISD3, MUSTN1, RSRC1, NDUFS5, EMC3, NACA4P, RPL23A, DALRD3, ABHD11, MTCO3P13, CEP89, TMA16, AP5S1, DPM3, MRPL48, RAB13, RPL36AL, ID1, NELFA, PRR22, TECR,
NDUFB8, POLR2L, ECI1, RALY, RAB4B, MICA, CCDC13, CHAF1B, LDLRAD2, ATP8B3, GTF2F1, CWF19L2, NANOG, DKC1, LSM7, DPCD, C19orf25, DDX41, RPL34, AC004019.10, NDUFB10, RP11-473P24.2, DRG1, DNAAF4, PSMG3,
WDR70, RP11-382D8.5, SELENOS, RUVBL2, CFAP157, MZT2A, RSBN1L, AL928654.7, KIF22, PSMC3, UFC1, LRRC46, RPAIN, POLM, COX17, SRP14, CIRSR, PRR29, RPS21, EBP, DDX56, ZNHIT2, MRPS12, ATP5MJ, ASB18,
SSNA1, TMEM223, MRPS21, NDUFB9, MTRNR2L4, NDUFA13, PLPP2, GIGYF2, TMEM161B, NDUFB11, MPLKIP, METTL26, P2RY11, CYP20A1, DYNC2I2, TSSC4, TRUB2, RPP21, RNF8, IFI27, AAK1, MRPL2, ORAI2, SPOUT1, CRCP,
NDUFB2, C11orf98, NOSIP, PSMD9, LTBR, GPX4, ADRM1, OXLD1, MYL6B, RPL38, SLC9A7P1, IDH3G, DYNLRB1, PQBP1, SAP30BP, UBE2D4, ARFGAP2, SMARCA4, HM13, CCDC137, SNU13, MRPL20, RP11-124D2.7, VPS35L, ARHGAP8

Transcription factor: ZNF16 (zinc finger protein 16)
